# endodermal cell fate specification

Organism: Danio rerio
Source: FishEnrichr library Phenotype GeneRIF Predicted zscore
Set type: genes predicted for the term from their co-expression with genes already linked to it

Genes (106):
- panx1a (pannexin 1a)
- elavl1a (ELAV like RNA binding protein 1a)
- stm (starmaker)
- itga5 (integrin subunit alpha 5)
- racgap1 (Rac GTPase activating protein 1)
- brd2a (bromodomain containing 2a)
- smyd5 (SMYD family member 5)
- asb11 (ankyrin repeat and SOCS box containing 11)
- gdf3 (growth differentiation factor 3)
- ghrl (ghrelin and obestatin prepropeptide)
- fgfr1a (fibroblast growth factor receptor 1a)
- st14a (ST14 transmembrane serine protease matriptase a)
- ncaph (non-SMC condensin I complex, subunit H)
- esco2 (establishment of sister chromatid cohesion N-acetyltransferase 2)
- desi2 (desumoylating isopeptidase 2)
- ddx39ab (DExD-box helicase 39Ab)
- pi4k2b (phosphatidylinositol 4-kinase type 2 beta)
- aspm (assembly factor for spindle microtubules)
- ezh2 (enhancer of zeste 2 polycomb repressive complex 2 subunit)
- apela (apelin receptor early endogenous ligand)
- ccnd1 (cyclin D1)
- tnpo2a (transportin 2a)
- arf5 (ADP-ribosylation factor 5)
- tdgf1 (teratocarcinoma-derived growth factor 1)
- uba5 (ubiquitin-like modifier activating enzyme 5)
- nipblb (NIPBL cohesin loading factor b)
- smad5 (SMAD family member 5)
- ehd1b (EH domain containing 1b)
- sae1 (SUMO1 activating enzyme subunit 1)
- nus1 (NUS1 dehydrodolichyl diphosphate synthase subunit)
- plxnb2b (plexin b2b)
- pwp2h (PWP2 small subunit processome component)
- spns1 (SPNS lysolipid transporter 1, lysophospholipid)
- nucleolin (nucleolin multifunctional protein)
- cyp11a1.1 (cytochrome P450 family 11 subfamily A member 1, tandem duplicate 1)
- cnp (2',3'-cyclic nucleotide 3' phosphodiesterase)
- her7 (hairy and enhancer of split related-7)
- cdh1 (cadherin 1, type 1, E-cadherin (epithelial))
- ttk (ttk protein kinase)
- atp2b1a (ATPase plasma membrane Ca2+ transporting 1a)
- fdx1 (ferredoxin 1)
- vox (ventral homeobox)
- sall4 (spalt-like transcription factor 4)
- her5 (hairy-related 5)
- mid1ip1l (MID1 interacting protein 1, like)
- il6r (interleukin 6 receptor)
- ncapd2 (non-SMC condensin I complex, subunit D2)
- sox19b (SRY-box transcription factor 19b)
- pak4 (p21 protein (Cdc42/Rac)-activated kinase 4)
- pdx1 (pancreatic and duodenal homeobox 1)
- axin1 (axin 1)
- dvl2 (dishevelled segment polarity protein 2)
- cdc6 (cell division cycle 6 homolog (S. cerevisiae))
- ctcf (CCCTC-binding factor (zinc finger protein))
- tp53 (tumor protein p53)
- cnot8 (CCR4-NOT transcription complex, subunit 8)
- caprin2 (caprin family member 2)
- vrtn (vertebrae development associated)
- mapk14a (mitogen-activated protein kinase 14a)
- ctnna1 (catenin alpha 1)
- irag2 (inositol 1,4,5-triphosphate receptor associated 2)
- fbl (fibrillarin rRNA 2'-O-methyltransferase)
- med24 (mediator complex subunit 24)
- arf1 (ARF GTPase 1)
- sox11b (SRY-box transcription factor 11b)
- sp1 (sp1 transcription factor)
- kri1 (KRI1 homolog)
- rarab (retinoic acid receptor, alpha b)
- extl3 (exostosin like glycosyltransferase 3)
- etv4 (ETS variant transcription factor 4)
- bhlha15 (basic helix-loop-helix family, member a15)
- pou5f3 (POU domain, class 5, transcription factor 3)
- porcnl (porcupine O-acyltransferase like)
- snw1 (SNW domain containing 1)
- mylipa (myosin regulatory light chain interacting protein a)
- cdt1 (chromatin licensing and DNA replication factor 1)
- exoc5 (exocyst complex component 5)
- dkc1 (dyskerin pseudouridine synthase 1)
- uhrf1 (ubiquitin-like with PHD and ring finger domains 1)
- mtrex (Mtr4 exosome RNA helicase)
- tbp (TATA box binding protein)
- tbx16 (T-box transcription factor 16)
- slc43a1a (solute carrier family 43 member 1a)
- sst6.1 (somatostatin family member 6.1)
- snai1a (snail family zinc finger 1a)
- dtl (denticleless E3 ubiquitin protein ligase adapter)
- pnn (pinin, desmosome associated protein)
- mych (myelocytomatosis oncogene homolog)
- fzd7b (frizzled class receptor 7b)
- bace2 (beta-secretase 2)
- ssrp1a (structure specific recognition protein 1a)
- hcfc1a (host cell factor C1a)
- hdac1 (histone deacetylase 1)
- cdc25b (cell division cycle 25B)
- aurka (aurora kinase A)
- snu13b (SNU13 homolog, small nuclear ribonucleoprotein b (U4/U6.U5))
- sox3 (SRY-box transcription factor 3)
- id1 (inhibitor of DNA binding 1, HLH protein)
- nanog (nanog homeobox)
- prmt6 (protein arginine methyltransferase 6)
- vgll4l (vestigial like 4 like)
- ror2 (receptor tyrosine kinase-like orphan receptor 2)
- sass6 (SAS-6 centriolar assembly protein)
- rrm2 (ribonucleotide reductase M2 polypeptide)
- gspt1l (G1 to S phase transition 1, like)
- cxcr4a (C-X-C motif chemokine receptor 4a)
